Gene list: facioscapulohumeral muscular dystrophy
Species: Homo sapiens
Database: Harmonizome dataset DISEASES Text-mining Gene-Disease Association Evidence Scores
Description: OMIM mapping confirmed by DO. [SN]. (Human Disease Ontology, DOID_11727)
Set type: disease
Association: gene-disease associations from automated text-mining of biomedical literature
Measurement: association by text-mining

Genes (125):
DUX4L6, DUX4L8, FRG1, DUX4L9, FRG2, FRG2B, PRR20E, PRR20C, TUBBP5, TUBBP1, PRR20A, DUXA, TAF11, PDLIM3, GARIN3, TRIM43, ASH1L, MYOD1, YAF2, MBD3L2, EID2B, SLC25A4, PITX1, CRYM, SNX25,
DUX4L4, ZSCAN4, HMGB2, MNX1, CAVIN4, CAPN3, MYF5, SORBS2, KMT5B, DMD, MIR32, H2AC11, LY86, HELT, YY1, ING2, MYOG, SUMF2, TNNT3, MYH1, KLF15, ADAM2, ING3, GZMA, ACTN2,
WNT9B, NUCLEOLIN, PAX3, HLTF, FXR1, RBFOX1, FHL1, DNMT3B, SLC22A3, ST6GALNAC1, SNORA29, H4C3, H4C2, H4C1, H4C5, H4C6, H4C15, H4C9, H4C11, H4C12, H4C4, H4C8, H4C14, H4C13, H4C16,
ANK2, ANO5, MIR107, MIR15B, F11, MIR25, MIR133B, CAVIN1, PIWIL1, ETV5, FSCN1, REV1, MIR22, DAB2, CLCN3, IRF2, MIR100, H3-7, H3-3B, H3-3A, FAT1, TTN, CCNA1, ROM1, LRBA,
ETV1, CYP4V2, PMP22, HEY1, SNRPN, EWSR1, CLCN5, TRPV4, FKRP, FGFR4, NTF4, GNE, LUM, MIR223, ETV4, NXF1, NCAM1, VCP, IGF2R, MYH7, FBXO32, UTS2, PAX7, FLI1, TOP3A
